# COVID19-N protein host PPI from Krogan

Organism: Homo sapiens
Source: Enrichr library COVID-19 Related Gene Sets 2021
Set type: gene sets from coronavirus studies: infection signatures, host interactors and screen hits
Resource: https://maayanlab.cloud/covid19/

Genes (15):
- CSNK2A2 (casein kinase 2 alpha 2)
- CSNK2B (casein kinase 2 beta)
- DDX21 (DExD-box helicase 21)
- G3BP1 (G3BP stress granule assembly factor 1)
- G3BP2 (G3BP stress granule assembly factor 2)
- LARP1 (La ribonucleoprotein 1, translational regulator)
- MOV10 (Mov10 RNA helicase)
- PABPC1 (poly(A) binding protein cytoplasmic 1)
- PABPC4 (poly(A) binding protein cytoplasmic 4)
- RBM28 (RNA binding motif protein 28)
- RPL36 (ribosomal protein L36)
- RRP9 (ribosomal RNA processing 9, U3 small nucleolar RNA binding protein)
- SNIP1 (Smad nuclear interacting protein 1)
- TSLIG3A (tRNA splicing ligase complex subunit 3A)
- UPF1 (UPF1 RNA helicase and ATPase)
